Organism: Homo sapiens
Source: miEAA, GO Annotations indirect mature

microRNAs (51):
hsa-miR-106b-3p, hsa-miR-1200, hsa-miR-124-3p, hsa-miR-129-5p, hsa-miR-1343-3p, hsa-miR-16-5p, hsa-miR-193a-3p, hsa-miR-193b-3p, hsa-miR-1976, hsa-miR-205-3p, hsa-miR-23a-5p, hsa-miR-23b-5p, hsa-miR-34a-3p, hsa-miR-3672, hsa-miR-375-3p, hsa-miR-423-3p, hsa-miR-4279, hsa-miR-4324, hsa-miR-4524a-3p, hsa-miR-4698, hsa-miR-4722-3p, hsa-miR-4797-5p, hsa-miR-498-5p, hsa-miR-5007-5p, hsa-miR-5089-5p,
hsa-miR-544b, hsa-miR-607, hsa-miR-619-5p, hsa-miR-6506-5p, hsa-miR-660-3p, hsa-miR-6727-3p, hsa-miR-6742-3p, hsa-miR-6747-3p, hsa-miR-6760-3p, hsa-miR-6778-3p, hsa-miR-6783-3p, hsa-miR-6789-3p, hsa-miR-6791-3p, hsa-miR-6807-5p, hsa-miR-6814-3p, hsa-miR-6829-3p, hsa-miR-6836-3p, hsa-miR-6852-5p, hsa-miR-6864-3p, hsa-miR-6869-5p, hsa-miR-6872-5p, hsa-miR-8055, hsa-miR-8063, hsa-miR-892b, hsa-miR-92a-3p,
hsa-miR-939-3p

microRNA set: 3-keto-sphinganine metabolic process (GO:0006666)
